Organism: Xenopus tropicalis
Source: Gene Ontology annotations
Aspect: biological process
Evidence codes: IBA biological aspect of ancestor; IEA electronic annotation; ISS sequence or structural similarity

Genes annotated directly (5):
- uxs1 (UDP-glucuronate decarboxylase 1): acts upstream of or within, ISS
- ugdhl (UDP-glucose dehydrogenase like): involved in, IBA
- b3galt6 (Beta-1,3-galactosyltransferase 6): acts upstream of or within, IEA | involved in, IBA
- pxylp1 (2-phosphoxylose phosphatase 1): acts upstream of or within, ISS
- ugdh (UDP-glucose 6-dehydrogenase): involved in, IBA

Genes annotated directly: acts upstream of or within, IEA (5):
b3gat3, b4galt7, hs3st1, hs3st1l, tgds

Further genes annotated to more specific terms (4):
- has-rs
- has1 (hyaluronan synthase 1)
- has2 (hyaluronan synthase 2)
- zbtb40 (zinc finger and BTB domain containing 40)

GO term: glycosaminoglycan biosynthetic process
The chemical reactions and pathways resulting in the formation of glycosaminoglycans, any one of a group of linear polysaccharides composed of repeating disaccharide units.
Identifier: GO:0006024
Synonyms: glycosaminoglycan anabolism; glycosaminoglycan biosynthesis; glycosaminoglycan formation; glycosaminoglycan synthesis
Parent terms: is a aminoglycan biosynthetic process; is a glycosaminoglycan metabolic process
Child terms with annotated genes: hyaluronan biosynthetic process (4)
